# Brachydactyly type A1

Organism: Homo sapiens
Source: Enrichr library Rare Diseases GeneRIF ARCHS4 Predictions
Set type: genes associated with a disease
Resource: https://www.ncbi.nlm.nih.gov/gene/about-generif

Genes (200):
RP11-229P13.2, MIXL1, KRT6B, CPEB1, RP11-154D6.2, CEP41, Z97634.3, KRT6A, SFN, CLCA2, MYO10, SLIT2, NDUFV3, RPS6KA6, KRT5, NOG, RP11-354K4.1, AC006509.7, ZNF414, KRT14, XPNPEP3, RNF152, DSC2, MARCKSL1P2, TNFSF13B,
LAMB3, IGFL3, TLL2, PLA2R1, DSG3, NECTIN1, RP11-358L22.2, CPA4, SERINC2, SRRM1P3, PLEKHA3, PDZD7, LRRC69, RP11-93O17.2, ADGRF4, CDH3, TMEM98, NIFKP4, DNASE1, ZBTB20, LMBR1L, TSLIG1, APOOL, RP11-113I24.1, AMH,
FBLIM1, SERPINB5, RNF150, ALG14, LAMC2, ZNF688, LPIN3, IRF6, GPR35, ITGA6, CHST5, HNRNPA1P54, MIX23, GJB5, LAMA3, RP11-38O23.4, TENM2, KLLN, LIPH, IFT22, HTATSF1P1, LIN52, TP63, NEUROD2, HES2,
FGFBP1, RPSAP48, TMEM68, PNLIPRP3, PTGFRN, INHBB, RAB12, SOWAHC, ATAD3C, RP11-179A10.2, RBP1, NTNG1, GDPGP1, FOXP1, SPMIP5, RAD52, BPNT1, SLC12A8, SENP5, FERMT1, PPIL6, ZNF26, HS3ST1, GJB2, LYPD4,
MMAB, CRX, SPATA17, GMFB, NAALADL2, MYO15A, NHSL1, PAQR7, RSKR, PAN3, MAST4, GBP1P1, CEP43, SRGAP1, KCTD1, ZBTB3, DHH, RILPL1, MTHFD2P1, CNNM2, HTRA1, TNS4, CARMIL1, SLITRK5, GPR87,
HEPACAM, BNC1, CACNA1D, PDGFA, LMOD3, CFAP74, BTN3A2, CCDC8, LRAT, MMP10, SLC25A45, ITGB6, SLC47A1, KIAA1210, KRT75, ARHGEF26, RP11-617J18.1, PCDHB1, INHA, GJB3, MEMO1, ZC3H8, MLLT3, FAM124A, KRT17,
FSHR, ODAPH, PPP1R13L, ZBTB8A, KCNJ3, SLITRK4, NABP1, AC000367.1, SLC25A48, SLITRK2, SLC60A2P1, MARVELD2, PGBD4, CMB9-22P13.1, COL17A1, FLRT2, NEDD4L, SPATA4, CTD-2521M24.4, SHOX, DCBLD1, FAM110C, RP11-628J14.1, SAG, PLAG1,
PLD5, ZNF557, CIBAR1P2, RP3-499B10.3, MOGAT3, RPS6P20, FOXL2, EFCAB11, KCNJ2, TINAGL1, CES3, F3, SCIN, RP11-484L7.1, WIPF3, PTGR3, ZNG1C, FLRT3, BTBD7P1, EFNB1, RP11-24B13.2, MARVELD3, IRF2BPL, UBXN8, SDC1
